Organism: Homo sapiens
Source: DisGeNET, all sources
Class: Disease or Syndrome

Score 0.3 or more (2):
- ATP7A (ATPase copper transporting alpha)
- CP (ceruloplasmin)

Score 0.1 to 0.3 (2):
- LOX (lysyl oxidase)
- PGK1 (phosphoglycerate kinase 1)

Score below 0.1, mostly text-mined (16):
- ATP7B (ATPase copper transporting beta)
- ATOX1 (antioxidant 1 copper chaperone)
- CD38 (CD38 molecule)
- DBH (dopamine beta-hydroxylase)
- CXCR5 (C-X-C motif chemokine receptor 5)
- DNAH8 (dynein axonemal heavy chain 8)
- FBN2 (fibrillin 2)
- GCK (glucokinase)
- GYPA (glycophorin A (MNS blood group))
- GYPB (glycophorin B (MNS blood group))
- MUC2 (mucin 2, oligomeric mucus/gel-forming)
- PAM (peptidylglycine alpha-amidating monooxygenase)
- PTN (pleiotrophin)
- MKNK1 (MAPK interacting serine/threonine kinase 1)
- PART1 (prostate androgen-regulated transcript 1)
- COMMD1 (copper metabolism domain containing 1)

Disease: Menkes Kinky Hair Syndrome
UMLS: C0022716
